Organism: Homo sapiens
Source: Harmonizome dataset GO Molecular Function Annotations 2015
Set type: molecular function

Genes (1200):
ABCA1, ABCA10, ABCA12, ABCA13, ABCA2, ABCA3, ABCA4, ABCA5, ABCA6, ABCA7, ABCA8, ABCA9, ABCB1, ABCB10, ABCB11, ABCB4, ABCB5, ABCB6, ABCB7, ABCB8, ABCB9, ABCC1, ABCC10, ABCC11, ABCC12,
ABCC2, ABCC3, ABCC4, ABCC5, ABCC6, ABCC8, ABCC9, ABCD1, ABCD2, ABCD3, ABCD4, ABCF2, ABCG1, ABCG2, ABCG4, ABCG5, ABCG8, ADAMTS8, AKR1C4, ANKH, ANO1, ANO10, ANO2, ANO3, ANO4,
ANO5, ANO6, ANO7, ANO8, ANO9, ANXA6, AOC1, AOC3, AP1B1, AP1G1, AP1G2, AP1S1, AP1S2, AP1S3, AP2A1, AP2A2, AP2B1, AP2M1, AP2S1, AP3B2, AP3D1, AP3S1, AP3S2, AP4B1, AP4M1,
AP4S1, APOA1, APOA2, APOA5, APOB, APOC4, APOD, APOE, APOF, APOL1, APOL3, APOM, AQP1, AQP10, AQP11, AQP12A, AQP12B, AQP2, AQP3, AQP4, AQP5, AQP6, AQP7, AQP8, AQP9,
ARFGAP3, ASIC1, ASIC2, ASIC3, ASIC4, ASIC5, ATOX1, ATP10A, ATP10B, ATP10D, ATP11A, ATP11B, ATP11C, ATP12A, ATP1A1, ATP1A2, ATP1A3, ATP1A4, ATP1B1, ATP1B2, ATP1B3, ATP1B4, ATP2A1, ATP2A2, ATP2A3,
ATP2B1, ATP2B2, ATP2B3, ATP2B4, ATP2C1, ATP2C2, ATP4A, ATP4B, ATP5F1A, ATP5F1B, ATP5F1C, ATP5F1D, ATP5F1E, ATP5MC1, ATP5MC2, ATP5MC3, ATP5ME, ATP5MF, ATP5MG, ATP5MGL, ATP5PB, ATP5PD, ATP5PF, ATP5PO, ATP6AP1,
ATP6AP1L, ATP6V0A1, ATP6V0A2, ATP6V0A4, ATP6V0B, ATP6V0C, ATP6V0D1, ATP6V0D2, ATP6V0E1, ATP6V0E2, ATP6V1A, ATP6V1B1, ATP6V1B2, ATP6V1C1, ATP6V1C2, ATP6V1D, ATP6V1E1, ATP6V1E2, ATP6V1F, ATP6V1G1, ATP6V1G2, ATP6V1G3, ATP6V1H, ATP7A, ATP7B,
ATP8A1, ATP8A2, ATP8B1, ATP8B2, ATP8B3, ATP8B4, ATP9A, ATP9B, AZGP1, AZIN2, BAX, BCL2, BEST1, BEST2, BEST3, BEST4, BSND, CACFD1, CACNA1A, CACNA1B, CACNA1C, CACNA1D, CACNA1E, CACNA1F, CACNA1G,
CACNA1H, CACNA1I, CACNA1S, CACNA2D1, CACNA2D2, CACNA2D3, CACNA2D4, CACNB1, CACNB2, CACNB3, CACNB4, CACNG1, CACNG2, CACNG3, CACNG4, CACNG5, CACNG6, CACNG7, CACNG8, CALCR, CALCRL, CALHM1, CALHM2, CALHM3, CALHM4,
CALHM5, CALHM6, CATSPER1, CATSPER2, CATSPER3, CATSPER4, CCS, CCT6B, CCT8L2, CDH17, CERT1, CETP, CFHR4, CFTR, CHMP7, CHP1, CHRFAM7A, CHRNA1, CHRNA10, CHRNA2, CHRNA3, CHRNA4, CHRNA5, CHRNA6, CHRNA9,
CHRNB1, CHRNB2, CHRNB3, CHRNB4, CHRND, CHRNE, CHRNG, CLCA1, CLCA2, CLCA4, CLCC1, CLCN1, CLCN2, CLCN3, CLCN4, CLCN5, CLCN6, CLCN7, CLCNKA, CLCNKB, CLDN16, CLIC1, CLIC2, CLIC3, CLIC4,
CLIC5, CLIC6, CLVS1, CLVS2, CNGA1, CNGA2, CNGA3, CNGA4, CNGB1, CNGB3, COA6, COG2, COG3, COX10, COX11, COX15, COX18, COX4I1, COX4I2, COX5A, COX5B, COX6A1, COX6A2, COX6B1, COX6B2,
COX6C, COX7A1, COX7A2, COX7A2L, COX7B, COX7B2, COX7C, COX8A, COX8C, COXFA4, CPLX1, CPLX3, CPNE1, CPNE3, CPNE6, CPNE7, CPTP, CRABP1, CRABP2, CSE1L, CSN1S1, CSN2, CTNS, CUBN, CUL5,
CYB561, CYB5A, CYBB, CYGB, DENND5A, DENND5B, DISP1, DMAC2L, DOC2A, DOC2B, EBP, EIF4ENIF1, FABP1, FABP12, FABP2, FABP3, FABP4, FABP5, FABP6, FABP7, FABP9, FKBP1B, FLVCR1, FLVCR2, FOLR1,
FOLR2, FXYD1, FXYD2, FXYD3, FXYD4, FXYD5, FXYD7, GABRA1, GABRA2, GABRA3, GABRA4, GABRA5, GABRA6, GABRB1, GABRB2, GABRB3, GABRD, GABRE, GABRG1, GABRG2, GABRG3, GABRP, GABRQ, GABRR1, GABRR2,
GABRR3, GAR1, GAS6, GC, GET3, GJA1, GJA10, GJA3, GJA5, GJA8, GJB2, GJB3, GJC1, GJC2, GJD2, GJD3, GLRA1, GLRA2, GLRA3, GLRA4, GLRB, GLTP, GM2A, GOLGA3, GOSR2,
GPIHBP1, GPM6A, GRIA1, GRIA2, GRIA3, GRIA4, GRID1, GRID2, GRIK1, GRIK2, GRIK3, GRIK4, GRIK5, GRIN1, GRIN2A, GRIN2B, GRIN2C, GRIN2D, GRIN3A, GRIN3B, GRM7, HBB, HBD, HBE1, HBG1,
HBG2, HBM, HBQ1, HBZ, HCN1, HCN2, HCN3, HCN4, HIKESHI, HPN, HPX, HTR3A, HTR3B, HTR3C, HTR3D, HTR3E, HVCN1, IGF2R, IL1RAPL1, IPCEF1, IPO11, IPO5, IPO7, IPO9, ITGAV,
ITGB1BP1, ITPR1, ITPR2, ITPR3, JPH2, JPH3, KCNA1, KCNA10, KCNA2, KCNA3, KCNA4, KCNA5, KCNA6, KCNA7, KCNAB1, KCNAB2, KCNAB3, KCNB1, KCNB2, KCNC1, KCNC2, KCNC3, KCNC4, KCND1, KCND2,
KCND3, KCNE1, KCNE2, KCNE3, KCNE4, KCNE5, KCNF1, KCNG1, KCNG2, KCNG3, KCNG4, KCNH1, KCNH2, KCNH3, KCNH4, KCNH5, KCNH6, KCNH7, KCNH8, KCNIP1, KCNIP2, KCNIP3, KCNIP4, KCNJ1, KCNJ10,
KCNJ11, KCNJ12, KCNJ13, KCNJ14, KCNJ15, KCNJ16, KCNJ2, KCNJ3, KCNJ4, KCNJ5, KCNJ6, KCNJ8, KCNJ9, KCNK1, KCNK10, KCNK12, KCNK13, KCNK15, KCNK16, KCNK17, KCNK18, KCNK2, KCNK3, KCNK4, KCNK5,
KCNK6, KCNK7, KCNK9, KCNMA1, KCNMB1, KCNMB2, KCNMB3, KCNMB4, KCNN1, KCNN2, KCNN3, KCNN4, KCNQ1, KCNQ2, KCNQ3, KCNQ4, KCNQ5, KCNS1, KCNS2, KCNS3, KCNT1, KCNT2, KCNU1, KCNV1, KCNV2,
KIF20A, KPNA1, KPNA2, KPNA3, KPNA4, KPNA5, KPNA6, KPNA7, KPNB1, LASP1, LCN12, LCN15, LCN2, LCN9, LOXHD1, LRP1, LRP5, LRP6, LRRC8A, M6PR, MAGT1, MAL, MB, MCL1, MCOLN1,
MCU, MCUB, MFSD2A, MIP, MLC1, MMGT1, MPC1, MPC2, MRS2, MS4A12, MT-ATP6, MT-ATP8, MT-CO1, MT-CO2, MT-CO3, MT-CYB, MTMR6, MTTP, NALCN, NCS1, NGB, NIPA1, NIPA2, NIPAL1, NIPAL2,
NIPAL3, NIPAL4, NMUR2, NNT, NOX1, NOX5, NPC1, NUP107, NUP133, NUP153, NUP155, NUP160, NUP214, NUP42, NUP54, NUP58, NUP62, NUP88, NUP98, NUTF2, NXF1, OAZ3, OCA2, OPRM1, ORAI1,
P2RX1, P2RX2, P2RX3, P2RX4, P2RX5, P2RX6, P2RX7, PACSIN2, PANX1, PANX2, PANX3, PCLO, PCTP, PCYOX1, PDE2A, PDPN, PDZK1, PEX3, PGAP2, PIEZO1, PIEZO2, PITPNA, PITPNC1, PITPNM1, PITPNM3,
PKD1, PKD1L1, PKD1L3, PKD2, PKD2L1, PKD2L2, PKDREJ, PLEKHA8, PLP2, PLSCR1, PLSCR2, PLSCR3, PLSCR4, PMP2, PPBP, PRELID1, PRELID2, PRELID3A, PRELID3B, PRF1, PSEN1, PTGDS, PTK2B, RAB4A, RAMP1,
RAMP2, RAMP3, RANGRF, RAP1A, RASA3, RASSF9, RBM22, RBP1, RBP2, RBP4, RBP5, RBP7, REST, RFT1, RHAG, RHBG, RHCE, RHCG, RHD, RLBP1, RPH3A, RUFY1, RYR1, RYR2, RYR3,
S100A6, SCARB1, SCN10A, SCN11A, SCN1A, SCN1B, SCN2A, SCN2B, SCN3A, SCN3B, SCN4A, SCN4B, SCN5A, SCN7A, SCN8A, SCN9A, SCNN1A, SCNN1B, SCNN1D, SCNN1G, SEC14L2, SEC14L3, SEC14L4, SEC14L5, SEC14L6,
SEC22A, SEC24B, SEC61G, SEC62, SEC63, SERINC1, SERINC2, SERINC3, SERINC5, SFTPA1, SFXN1, SFXN2, SFXN3, SFXN4, SFXN5, SHROOM2, SIDT1, SIDT2, SLC10A1, SLC10A2, SLC10A3, SLC10A4, SLC10A5, SLC10A6, SLC10A7,
SLC11A1, SLC11A2, SLC12A1, SLC12A2, SLC12A3, SLC12A4, SLC12A5, SLC12A6, SLC12A7, SLC12A8, SLC12A9, SLC13A1, SLC13A2, SLC13A3, SLC13A4, SLC13A5, SLC14A1, SLC14A2, SLC15A1, SLC15A2, SLC15A3, SLC15A4, SLC15A5, SLC16A1, SLC16A10,
SLC16A11, SLC16A12, SLC16A13, SLC16A14, SLC16A2, SLC16A3, SLC16A4, SLC16A5, SLC16A6, SLC16A7, SLC16A8, SLC16A9, SLC17A1, SLC17A2, SLC17A3, SLC17A4, SLC17A5, SLC17A6, SLC17A7, SLC17A8, SLC17A9, SLC18A1, SLC18A2, SLC18A3, SLC19A1,
SLC19A2, SLC19A3, SLC1A1, SLC1A2, SLC1A3, SLC1A4, SLC1A5, SLC1A6, SLC1A7, SLC20A1, SLC20A2, SLC22A1, SLC22A10, SLC22A11, SLC22A12, SLC22A13, SLC22A14, SLC22A15, SLC22A16, SLC22A17, SLC22A2, SLC22A20P, SLC22A23, SLC22A3, SLC22A4,
SLC22A5, SLC22A6, SLC22A7, SLC22A8, SLC22A9, SLC23A1, SLC23A2, SLC23A3, SLC24A1, SLC24A2, SLC24A3, SLC24A4, SLC24A5, SLC25A1, SLC25A10, SLC25A11, SLC25A12, SLC25A13, SLC25A15, SLC25A16, SLC25A17, SLC25A18, SLC25A19, SLC25A22, SLC25A24,
SLC25A26, SLC25A29, SLC25A3, SLC25A31, SLC25A32, SLC25A33, SLC25A36, SLC25A37, SLC25A4, SLC25A42, SLC25A5, SLC25A6, SLC26A1, SLC26A10P, SLC26A11, SLC26A2, SLC26A3, SLC26A4, SLC26A5, SLC26A6, SLC26A7, SLC26A8, SLC26A9, SLC27A1, SLC27A2,
SLC27A4, SLC27A5, SLC28A1, SLC28A2, SLC28A3, SLC29A1, SLC29A2, SLC29A3, SLC29A4, SLC2A1, SLC2A10, SLC2A11, SLC2A12, SLC2A13, SLC2A14, SLC2A2, SLC2A3, SLC2A4, SLC2A5, SLC2A6, SLC2A7, SLC2A8, SLC2A9, SLC30A1, SLC30A10,
SLC30A2, SLC30A3, SLC30A4, SLC30A5, SLC30A6, SLC30A7, SLC30A8, SLC30A9, SLC31A1, SLC31A2, SLC32A1, SLC33A1, SLC33A2, SLC34A1, SLC34A2, SLC34A3, SLC35A1, SLC35A2, SLC35A3, SLC35A4, SLC35A5, SLC35B1, SLC35B2, SLC35B4, SLC35D1,
SLC35D2, SLC36A1, SLC36A2, SLC36A3, SLC36A4, SLC37A1, SLC37A2, SLC37A3, SLC37A4, SLC38A1, SLC38A10, SLC38A11, SLC38A2, SLC38A3, SLC38A4, SLC38A5, SLC38A6, SLC38A7, SLC38A8, SLC38A9, SLC39A1, SLC39A10, SLC39A11, SLC39A12, SLC39A13,
SLC39A14, SLC39A2, SLC39A3, SLC39A4, SLC39A5, SLC39A6, SLC39A7, SLC39A8, SLC39A9, SLC3A1, SLC3A2, SLC40A1, SLC41A1, SLC41A2, SLC41A3, SLC43A1, SLC43A2, SLC44A1, SLC44A2, SLC46A1, SLC46A2, SLC47A1, SLC47A2, SLC48A1, SLC4A1,
SLC4A10, SLC4A11, SLC4A2, SLC4A3, SLC4A4, SLC4A5, SLC4A7, SLC4A8, SLC4A9, SLC50A1, SLC51A, SLC51B, SLC52A1, SLC52A2, SLC52A3, SLC5A1, SLC5A10, SLC5A11, SLC5A12, SLC5A2, SLC5A4, SLC5A5, SLC5A6, SLC5A7, SLC5A8,
SLC5A9, SLC60A2, SLC61A1, SLC66A1, SLC67A1, SLC67A2, SLC6A1, SLC6A11, SLC6A12, SLC6A13, SLC6A14, SLC6A15, SLC6A16, SLC6A17, SLC6A18, SLC6A19, SLC6A2, SLC6A20, SLC6A3, SLC6A4, SLC6A5, SLC6A6, SLC6A7, SLC6A8, SLC6A9,
SLC71A1, SLC71A2, SLC75A1, SLC7A1, SLC7A10, SLC7A11, SLC7A13, SLC7A14, SLC7A2, SLC7A3, SLC7A4, SLC7A5, SLC7A6, SLC7A7, SLC7A8, SLC7A9, SLC8A1, SLC8A2, SLC8A3, SLC8B1, SLC9A1, SLC9A2, SLC9A3, SLC9A4, SLC9A5,
SLC9A6, SLC9A7, SLC9A8, SLC9A9, SLC9B1, SLC9B2, SLC9C1, SLC9C2, SLC9D1, SLCO1A2, SLCO1B1, SLCO1B3, SLCO1B7, SLCO1C1, SLCO2A1, SLCO2B1, SLCO3A1, SLCO4A1, SLCO4C1, SLCO5A1, SLCO6A1, SNUPN, SPNS1, SPNS2, SPNS3,
STAR, STARD3, STEAP1, STEAP2, STIM2, STRA6, SURF1, SV2A, SV2B, SV2C, SVOP, SVOPL, SYN1, SYNPR, SYP, SYPL1, SYPL2, SYT1, SYT10, SYT11, SYT17, SYT2, SYT3, SYT4, SYT5,
SYT6, SYT7, SYT8, SYT9, SYTL4, TAP1, TAP2, TAPBP, TCIRG1, TCOF1, TIMM10, TIMM17A, TIMM17B, TIMM22, TIMM23, TIMM44, TIMM9, TMC1, TMC2, TMCO6, TMEM266, TMEM37, TMEM38A, TMEM38B, TMEM63C,
TOMM20, TOMM22, TOMM40, TOMM40L, TOMM5, TOMM7, TOMM70, TPCN1, TPCN2, TPR, TPTE, TPTE2, TRAPPC10, TRIAP1, TRPA1, TRPC1, TRPC3, TRPC4, TRPC5, TRPC6, TRPC7, TRPM1, TRPM2, TRPM3, TRPM4,
TRPM5, TRPM6, TRPM7, TRPM8, TRPV1, TRPV2, TRPV3, TRPV4, TRPV5, TRPV6, TSNAX, TSPAN1, TTPA, TTPAL, TTYH1, TTYH2, TTYH3, TUSC3, UCP1, UCP3, UPF3A, UPF3B, UQCR10, UQCR11, UQCRC1,
UQCRFS1, UQCRH, UQCRQ, USO1, VDAC1, VDAC2, VDAC3, VLDLR, VPS26A, VPS26B, VPS26C, VPS29, VPS35, VPS9D1, WFS1, XK, XPO1, XPO5, XPO6, XPO7, ZACN, ZDHHC13, ZDHHC17, ZFYVE16, ZP3

Gene set: transporter activity
Enables the directed movement of substances (such as macromolecules, small molecules, ions) into, out of or within a cell, or between cells. (Gene Ontology, GO_0005215)
Link: http://amigo.geneontology.org/amigo/term/GO:0005215
